# regulation of growth of unicellular organism as a thread of attached cells

Organism: Candida albicans SC5314
Source: Gene Ontology annotations
Aspect: biological process
Evidence codes: IMP mutant phenotype

Any process that modulates the frequency, rate or extent of the process in which cells remain attached after division and form thread-like filaments that may penetrate into a solid growth medium.

Genes annotated directly (3):
- ZCF3 (Zcf3p): acts upstream of or within, IMP PMID:22073120
- ZCF17 (Zcf17p): acts upstream of or within, IMP PMID:22073120
- ZCF14 (Zcf14p): acts upstream of or within, IMP PMID:22073120

Further genes annotated to more specific terms (48):
- SOH1 (Soh1p)
- CPH1 (homeodomain family transcription factor)
- CDC5 (polo kinase)
- MCM1 (transcription factor)
- ASH1 (DNA-binding transcription repressor)
- ERG1 (squalene monooxygenase)
- ZCF13 (Zcf13p)
- GLE1 (nucleoporin)
- HAT1 (histone acetyltransferase catalytic subunit)
- HSL1 (protein kinase)
- SNF5 (Snf5p)
- SRV2 (adenylate cyclase-binding protein)
- MYO5 (myosin 5)
- SUV3 (ATP-dependent RNA helicase)
- RAD32 (DNA-directed DNA polymerase eta)
- CSH3 (Csh3p)
- TEA1 (Tea1p)
- MYO2 (myosin 2)
- ZCF27 (Zcf27p)
- HAL9 (Hal9p)
- MAC1 (Mac1p)
- HAT2 (Hat2p)
- CAT8 (DNA-binding transcription factor)
- WOR1 (transcription factor WOR1)
- CYR1 (adenylate cyclase)
- FLO8 (Flo8p)
- WOR2 (Zn(II)2Cys6 transcription factor WOR2)
- CPH2 (Cph2p)
- YPT72 (Rab family GTPase)
- ERG11 (sterol 14-demethylase)
- VPS11 (tethering complex subunit)
- CTA4 (oleate-activated transcription factor)
- FGR17 (Fgr17p)
- ECM22 (Ecm22p)
- SWI1 (Swi1p)
- HMO1 (Hmo1p)
- ZCF30 (Zcf30p)
- STP1 (Stp1p)
- CAALFM_C105980WA (1-phosphatidylinositol 4-kinase)
- GDA1 (guanosine diphosphatase)
- TEC1 (transcription factor TEC1)
- FKH2 (forkhead family transcription factor)
- IPT1 (inositolphosphotransferase)
- EFG1 (KilA-N domain-containing central transcriptional regulator EFG1)
- CDC42 (Rho family GTPase)
- HST7 (mitogen-activated protein kinase kinase)
- RAP1 (DNA-binding transcription factor)
- CDC24 (Rho family guanine nucleotide exchange factor)

Identifier: GO:0070784
Parent terms: is a regulation of filamentous growth of a population of unicellular organisms
Regulates: regulates growth of unicellular organism as a thread of attached cells
Child terms with annotated genes: cell growth mode switching, budding to filamentous (16); negative regulation of growth of unicellular organism as a thread of attached cells (11); positive regulation of growth of unicellular organism as a thread of attached cells (22); regulation of pseudohyphal growth (20)
